GO term: response to hydrogen peroxide
Species: Candida tropicalis MYA-3404
Database: Gene Ontology annotations
Description: Any process that results in a change in state or activity of a cell or an organism (in terms of movement, secretion, enzyme production, gene expression, etc.) as a result of a hydrogen peroxide (H2O2) stimulus.
Identifier: GO:0042542
Parent terms: is a response to reactive oxygen species
Child terms with annotated genes: cellular response to hydrogen peroxide (4)
Aspect: biological process
Evidence codes: IEA electronic annotation

Genes annotated directly (2):
- CAT1 (catalase A): acts upstream of or within, IEA
- CTRG_02226 (peroxiredoxin): acts upstream of or within, IEA

Further genes annotated to more specific terms (2):
OLE1 YBP1
